coloboma of choroid and retina
Homo sapiens, GenCC gene-disease validity submissions

Identifier: MONDO:0020354

Genes (5):
- SALL2 (spalt like transcription factor 2): supportive (autosomal dominant, Orphanet) PMID:24412933
- PAX6 (paired box 6): supportive (autosomal dominant, Orphanet) PMID:12721955 PMID:16604056
- ABCB6 (ATP binding cassette subfamily B member 6 (LAN blood group)): supportive (autosomal dominant, Orphanet) PMID:22226084
- FZD5 (frizzled class receptor 5): supportive (autosomal dominant, Orphanet) PMID:26908622
- ACTG1 (actin gamma 1): supportive (autosomal dominant, Orphanet) PMID:28493397
